microRNA set: TYRO3
Species: Homo sapiens
Database: miEAA, miRTarBase mature

microRNAs (94):
- hsa-miR-1228-3p
- hsa-miR-1273h-5p
- hsa-miR-1288-5p
- hsa-miR-149-3p
- hsa-miR-149-5p
- hsa-miR-1827
- hsa-miR-1910-3p
- hsa-miR-197-3p
- hsa-miR-203b-3p
- hsa-miR-2467-3p
- hsa-miR-25-5p
- hsa-miR-3065-3p
- hsa-miR-30b-3p
- hsa-miR-30c-1-3p
- hsa-miR-30c-2-3p
- hsa-miR-3122
- hsa-miR-3127-3p
- hsa-miR-3187-3p
- hsa-miR-3197
- hsa-miR-3612
- hsa-miR-3663-5p
- hsa-miR-3667-3p
- hsa-miR-3689a-3p
- hsa-miR-3689b-3p
- hsa-miR-3689c
- hsa-miR-377-5p
- hsa-miR-3913-5p
- hsa-miR-3929
- hsa-miR-4257
- hsa-miR-4433a-3p
- hsa-miR-4435
- hsa-miR-4455
- hsa-miR-4478
- hsa-miR-450a-1-3p
- hsa-miR-4537
- hsa-miR-455-3p
- hsa-miR-4635
- hsa-miR-4649-3p
- hsa-miR-4683
- hsa-miR-4695-5p
- hsa-miR-4701-5p
- hsa-miR-4716-5p
- hsa-miR-4728-5p
- hsa-miR-4732-3p
- hsa-miR-4755-3p
- hsa-miR-4781-3p
- hsa-miR-4786-5p
- hsa-miR-485-5p
- hsa-miR-5089-5p
- hsa-miR-518a-3p
- hsa-miR-518b
- hsa-miR-518c-3p
- hsa-miR-518d-3p
- hsa-miR-518e-3p
- hsa-miR-518f-3p
- hsa-miR-548s
- hsa-miR-5580-5p
- hsa-miR-588
- hsa-miR-6086
- hsa-miR-6131
- hsa-miR-619-5p
- hsa-miR-6499-3p
- hsa-miR-650
- hsa-miR-6502-3p
- hsa-miR-6506-5p
- hsa-miR-6511a-5p
- hsa-miR-6513-5p
- hsa-miR-6516-5p
- hsa-miR-658
- hsa-miR-665
- hsa-miR-6756-3p
- hsa-miR-6761-5p
- hsa-miR-6765-5p
- hsa-miR-6779-5p
- hsa-miR-6780a-3p
- hsa-miR-6780a-5p
- hsa-miR-6785-5p
- hsa-miR-6788-5p
- hsa-miR-6799-5p
- hsa-miR-6807-5p
- hsa-miR-6840-3p
- hsa-miR-6871-3p
- hsa-miR-6872-3p
- hsa-miR-6881-3p
- hsa-miR-6883-5p
- hsa-miR-6884-5p
- hsa-miR-6888-5p
- hsa-miR-7106-5p
- hsa-miR-7111-3p
- hsa-miR-7112-5p
- hsa-miR-7158-3p
- hsa-miR-7160-5p
- hsa-miR-877-3p
- hsa-miR-887-5p
